# cerebellar mossy fiber

Organism: Homo sapiens
Source: Gene Ontology annotations
Aspect: cellular component
Evidence codes: IEA electronic annotation; ISS sequence or structural similarity

An axon arising from cerebellar projecting cells in the cochlea, vestibular nuclei, spinal cord, reticular formation, cerebellar nuclei and basilar pontine nuclei. Mossy fibers enter through all three cerebellar peduncles and send collaterals to the deep cerebellar nuclei, then branch in the white matter and terminate in the granule cell layer. Through this branching, a given mossy fiber can innervate several folia. Mossy fibers synapse on granule cells. The synaptic contacts are made at enlargements along the length of the mossy fiber called mossy fiber rosettes. The enlargements of the rosettes give the axons a mossy-looking appearance in Golgi stained preparations.

Genes annotated directly (2):
- DAB2IP (DAB2 interacting protein): located in, ISS; IEA
- NFIB (nuclear factor I B): located in, ISS; IEA

Genes annotated directly: located in, IEA (6):
BIN1, CACNG2, CACNG7, DLG4, LRRC4B, SLC17A7

Identifier: GO:0044300
Synonyms: cerebellar mossy fibre
Parent terms: is a axon
